# GRM8-AS1

Organism: Homo sapiens
Source: Enrichr library lncHUB lncRNA Co-Expression
Set type: genes whose expression correlates most with the named gene across public RNA-seq samples
Resource: https://amp.pharm.mssm.edu/lnchub/

Genes (100):
- ACTR3C (actin related protein 3C)
- AGO2 (argonaute RISC catalytic component 2)
- AKAP11 (A-kinase anchoring protein 11)
- ANKAR (ankyrin and armadillo repeat containing)
- ARL13A (ARF like GTPase 13A)
- ARL5B (ARF like GTPase 5B)
- BCLAF3 (BCLAF1 and THRAP3 family member 3)
- BOLL (boule RNA binding protein)
- BRWD3 (bromodomain and WD repeat domain containing 3)
- CD200R1L (CD200 receptor 1 like)
- CIBAR1 (CBY1 interacting BAR domain containing 1)
- CLDN20 (claudin 20)
- DGKH (diacylglycerol kinase eta)
- DIAPH2 (diaphanous related formin 2)
- DLEU7 (deleted in lymphocytic leukemia 7)
- DNAJB14 (DnaJ heat shock protein family (Hsp40) member B14)
- EEA1 (early endosome antigen 1)
- EYS (EGF-like photoreceptor maintenance factor)
- FBXL4 (F-box and leucine rich repeat protein 4)
- FRYL (FRY like transcription coactivator)
- FSD1L (fibronectin type III and SPRY domain containing 1 like)
- FSIP2 (fibrous sheath interacting protein 2)
- G3BP1 (G3BP stress granule assembly factor 1)
- GAN (gigaxonin)
- GCNT7 (glucosaminyl (N-acetyl) transferase family member 7)
- GDAP2 (ganglioside induced differentiation associated protein 2)
- GLIPR1L1 (GLIPR1 like 1)
- GPCPD1 (glycerophosphocholine phosphodiesterase 1)
- GPR52 (G protein-coupled receptor 52)
- GPR82 (G protein-coupled receptor 82)
- IL23R (interleukin 23 receptor)
- INO80D (INO80 complex subunit D)
- KDM7A (lysine demethylase 7A)
- LCOR (ligand dependent nuclear receptor corepressor)
- LIN7C (lin-7 cell polarity scaffold C)
- LPP (LIM domain containing preferred translocation partner in lipoma)
- MKLN1 (muskelin 1)
- MTMR8 (myotubularin related protein 8)
- N4BP2L2 (NEDD4 binding protein 2 like 2)
- NCR3LG1 (natural killer cell cytotoxicity receptor 3 ligand 1)
- NEBL (nebulette)
- NFAT5 (nuclear factor of activated T cells 5)
- NHLRC2 (NHL repeat containing 2)
- NUFIP2 (nuclear FMR1 interacting protein 2)
- OR10A5 (olfactory receptor family 10 subfamily A member 5)
- OR1J1 (olfactory receptor family 1 subfamily J member 1)
- OR1J2 (olfactory receptor family 1 subfamily J member 2)
- OR1N2 (olfactory receptor family 1 subfamily N member 2)
- OR2D2 (olfactory receptor family 2 subfamily D member 2)
- OR6A2 (olfactory receptor family 6 subfamily A member 2)
- PLCB4 (phospholipase C beta 4)
- PLEKHA3 (pleckstrin homology domain containing A3)
- POU5F2 (POU domain class 5, transcription factor 2)
- PP2D1 (protein phosphatase 2C like domain containing 1)
- PRELID2 (PRELI domain containing 2)
- PRSS37 (serine protease 37)
- PRSS48 (serine protease 48)
- PTBP3 (polypyrimidine tract binding protein 3)
- PUS7L (pseudouridine synthase 7 like)
- RBM12B (RNA binding motif protein 12B)
- RC3H1 (ring finger and CCCH-type domains 1)
- RLIM (ring finger protein, LIM domain interacting)
- ROCK2 (Rho associated coiled-coil containing protein kinase 2)
- SATB2 (SATB homeobox 2)
- SCML1 (Scm polycomb group protein like 1)
- SKIL (SKI like proto-oncogene)
- SLC12A2 (solute carrier family 12 member 2)
- SLC35A3 (solute carrier family 35 member A3)
- SPDYE5 (speedy/RINGO cell cycle regulator family member E5)
- SPMIP2 (sperm microtubule inner protein 2)
- SUGT1 (SGT1 assembly cochaperone of MIS12 kinetochore complex)
- TAS2R13 (taste 2 receptor member 13)
- TAS2R19 (taste 2 receptor member 19)
- TAS2R3 (taste 2 receptor member 3)
- TAS2R30 (taste 2 receptor member 30)
- TAS2R4 (taste 2 receptor member 4)
- TAS2R43 (taste 2 receptor member 43)
- TAS2R46 (taste 2 receptor member 46)
- TAS2R50 (taste 2 receptor member 50)
- TMEM161B (transmembrane protein 161B)
- TRIM2 (tripartite motif containing 2)
- TTI2 (TELO2 interacting protein 2)
- TYW5 (tRNA-yW synthesizing protein 5)
- UBE3D (ubiquitin protein ligase E3D)
- UBN2 (ubinuclein 2)
- USP45 (ubiquitin specific peptidase 45)
- VCPIP1 (valosin containing protein interacting protein 1)
- VPS13A (vacuolar protein sorting 13 homolog A)
- XIAP (X-linked inhibitor of apoptosis)
- XPO4 (exportin 4)
- ZC3H12B (zinc finger CCCH-type containing 12B)
- ZNF121 (zinc finger protein 121)
- ZNF207 (zinc finger protein 207)
- ZNF283 (zinc finger protein 283)
- ZNF326 (zinc finger protein 326)
- ZNF460 (zinc finger protein 460)
- ZNF518A (zinc finger protein 518A)
- ZNF717 (zinc finger protein 717)
- ZNF800 (zinc finger protein 800)
- ZNF891 (zinc finger protein 891)
